# phospholipase A2 inhibitor activity

Organism: Macaca mulatta
Source: Gene Ontology annotations
Aspect: molecular function
Evidence codes: IEA electronic annotation

Binds to and stops, prevents or reduces the activity of phospholipase A2.

Genes annotated directly (2):
- ANXA1 (annexin A1): enables, IEA
- ANXA2 (annexin A2): enables, IEA

Identifier: GO:0019834
Parent terms: is a phospholipase inhibitor activity
